Compound: IROSUSTAT
Species: Homo sapiens
Database: Probes & Drugs

Targets (14):
- CA9 (carbonic anhydrase 9): biochemical pActivity 7.47
- CYP19A1 (cytochrome P450 family 19 subfamily A member 1): cellular pActivity 6.52
- HDAC6 (histone deacetylase 6): biochemical pActivity 6.07
- STS (steroid sulfatase): inhibitor; covalent; biochemical pActivity 8.1; cellular pActivity 8.62; drug target
- CA5B (carbonic anhydrase 5B): biochemical pActivity 6.14
- CA7 (carbonic anhydrase 7): biochemical pActivity 7.64
- CA14 (carbonic anhydrase 14): biochemical pActivity 6.12
- CA6 (carbonic anhydrase 6): biochemical pActivity 6.18
- CA1 (carbonic anhydrase 1): biochemical pActivity 5.46
- CA13 (carbonic anhydrase 13): biochemical pActivity 5.98
- CA5A (carbonic anhydrase 5A): biochemical pActivity 6.12
- CA4 (carbonic anhydrase 4): biochemical pActivity 7.62
- CA2 (carbonic anhydrase 2): biochemical pActivity 7.72
- CA12 (carbonic anhydrase 12): biochemical pActivity 7.92
